# positive regulation of hematopoietic stem cell proliferation

Organism: Homo sapiens
Source: Gene Ontology annotations
Aspect: biological process
Evidence codes: IBA biological aspect of ancestor; IDA direct assay; IEA electronic annotation; IMP mutant phenotype

Any process that activates or increases the frequency, rate or extent of hematopoietic stem cell proliferation.

Genes annotated directly (3):
- KAT7 (lysine acetyltransferase 7): involved in, IDA PMID:31827282; IEA
- N4BP2L2 (NEDD4 binding protein 2 like 2): involved in, IMP (occurs in peripheral blood stem cell) PMID:19506020
- THPO (thrombopoietin): acts upstream of or within, IDA PMID:21540074 | involved in, IBA

Identifier: GO:1902035
Synonyms: positive regulation of hemopoietic stem cell proliferation; up regulation of hematopoietic stem cell proliferation; up regulation of hemopoietic stem cell proliferation; up-regulation of hematopoietic stem cell proliferation; up-regulation of hemopoietic stem cell proliferation; upregulation of hematopoietic stem cell proliferation
Parent terms: is a regulation of hematopoietic stem cell proliferation; is a positive regulation of stem cell proliferation
Regulates: positively regulates hematopoietic stem cell proliferation
